Factor: Wdr5 (WD repeat domain 5)
Species: Mus musculus
Database: ChIP-Atlas target genes
Method: ChIP-seq peaks within 1 kb of the transcription start site, averaged over public experiments; at most 1,000 genes are listed

Genes ranked by mean peak score (1000):
Csnk1d, Rpl5, Rpl27, Rps8, Rps10, Rpl26, Rpl9, Lias, Pum1, Rpl17, Rps15, Rpl11, Rpl36, Sf3b3, Cog4, Ddx39b, Rnps1, Rpl23, Snrpb, Rpl7l1, Rps7, Rpl32, Rps14, Rpl13, Rpl35a,
Iqcg, Ywhae, Rpl7, Eif3d, Sphk2, Rpl18, Rpl31, Eef2, Rps6, Rpl8, Naca, Rpl7a, Med22, Ppp2r2a, Cct4, Rpl6, Rpl15, Nkiras1, Eif4g3, Rpl34-ps1, Rpl34, Rpl29, Vps52, Rps18, Rpl10a,
Rack1, Rps15a, Eef1g, Rps3, Rps17, Pradc1, Cct7, Rps3a1, Rps24, Rpl37, Rpl24, Rpl37a, Serbp1, Prrc2a, Rpl35, Rps4x, E2f3, Rpl41, Zc3h10, Rpl12, Lrsam1, Rpl38, Rnf220, Rpl39, Rpl36a,
Rps2, Zfp607b, Map3k10, Txn1, Trmt10a, Mttp, Emc4, Hlcs, Prpf3, Tomm70a, Prrc2b, Ppp2r5c, Lamp1, Tube1, Fam229b, Zfp341, Eif4g1, Tjap1, Mvd, Elavl2, Amdhd2, Pcnx4, Twf2, Shld2, Glud1,
Snf8, Ube2q1, Csnk1e, Rpl28, Cmtr1, Ptprs, Rpl3, Cops7a, Mfsd1, Alkbh5, Bsg, Tubb6, Zmym6, Tcf19, Cchcr1, Tnrc6c, Snrpc, Txndc9, Eif5b, Pibf1, Dis3, Mis12, Derl2, Agpat1, Crem,
Zfp111, Ncln, 1110004F10Rik, Spty2d1, Fbf1, Psmd3, Sspn, Rbl1, Prpsap1, Rbm8a, Mt2, Tasor, Trappc2b, Fam76b, Cep57, Calr3, 1700030K09Rik, Sap130, Emsy, Washc2, Stag3, Gpc2, Paip2b, Morc2a, Rita1,
Ddx54, Ifrd2, Rab8a, Aip, Slc49a4, Rad9a, Micu2, Ssrp1, Cpsf1, Hdac2, Zfp871, Ube2i, Naa50, Atp6v1a, Zfp280d, Atp6v0b, Scamp3, Pigg, Rbm25, Ncaph, Zcwpw1, Prim1, Pgk1, Snrnp200, 1810024B03Rik,
Oasl1, Gpat4, Hexa, Tdrd3, Anapc11, Alyref, Cct2, Brip1, Rrm1, Sap30, Pcm1, Asmt, Gdpd5, Kbtbd7, Ilf3, Tepsin, Ndufaf8, Lztfl1, Spop, Ciart, Arf4, Thrap3, Fktn, G3bp1, Nab2,
Pus3, Ddx25, Slc39a13, Rpl18a, Cdca2, 9430015G10Rik, Inip, Mcm3, Tcerg1, Fam185a, Ccdc146, Eloc, Gatb, Kbtbd6, Nudt13, Fyco1, B3galt6, Slc39a3, Chchd3, Sdf4, Kctd9, Usp5, Zscan22, Zbtb6, Calcoco1,
Prcc, Mrpl44, Flad1, 4931414P19Rik, Zfp428, Angptl6, Evi5l, Dctd, Txnip, Cdca3, Ankrd54, Ap2m1, Ogfod1, Nudt21, Pramel12, Abhd2, Ing4, Tdrkh, Pafah2, Gtf2ird2, Vcpip1, Mmachc, Ccdc163, Canx, Dpp9,
Cwc22, Pwp1, Rbm12b2, Rnf5, Mia3, Zbtb40, Dcaf15, Cfdp1, Nxt1, Mga, Gas2, Fancf, Pms2, Aimp2, Chmp4b, Krr1, Rcan1, Ppp2r1a, Zfp9, Gbf1, Tbcb, Polr2i, Phb1, Tmx2, Med19,
Atp5f1b, Tmem94, Ndufb3, Hycc2, Togaram1, Klhl28, Mthfr, Clcn6, Pycr2, Rnf26, Zfp691, Ddx23, Per2, Plaa, Zswim4, Tcp1, Mrpl18, Ip6k1, Sirt2, Nfkbib, Neurl2, Ctsa, Wdr62, Khsrp, Rplp0,
Pemt, Usp31, Sf3b2, Tom1l2, Drc3, Prkaca, Usp28, Ndufs8, Tmem160, Ybx3, Clpb, Pabpn1, Zfyve21, Xrcc3, Csnk2a1, Crebl2, Gid4, Zfp687, Zswim3, Acot8, Nfatc2ip, Ttc32, Mllt1, Vps50, Fbxo48,
Ptprf, Smarcal1, Dnm2, Zfp189, Mrpl50, Palb2, Dctn5, Rab5b, Gspt1, Copz1, Ngdn, Tom1, Pprc1, Atp5f1e, Eif2ak3, Tdg, Os9, Dcp1a, Nagpa, Yars1, S100pbp, Zbtb5, Spsb3, Nubp2, Xtbd1,
Vcp, Zfp869, Nop14, Grk4, Txnl4b, Dhx38, Tmem115, Pcbp2, Cyth2, Nap1l4, Chchd6, Hmgn1, Ruvbl1, Slmap, Top2a, Rspry1, Psme3ip1, Dnajc27, Rpgrip1l, Fto, Stt3a, Slc35b4, Ube2c, Eefsec, Atp6v1h,
Aldh3a2, Sap30l, Trip4, Tmem185b, Kctd5, Anp32e, Mvk, Mmab, Dcaf7, Nf2, Cstf2t, Trim44, Cstf1, Aurka, Btrc, Nudcd1, Eny2, Sp2, Kdm3a, Tmem43, Chchd4, Timm13, Uqcc2, Vps33a, Acap2,
Yju2b, Camta1, Sympk, Mrps15, Kbtbd8, Zfp386, Rab5c, Unk, Wbp2, Snx17, Eif2b4, Vps29, Rad9b, Exoc4, Rcc1l, Mettl14, Zfp689, Clcn7, Glrx5, Xab2, Pet100, Sgo1, Ankrd39, Zfyve1, Fdps,
Stip1, Hsph1, Dynlt2a2, Dynlt2a3, Fdft1, Trmo, Ndufb5, Mrpl47, Prpf19, Exosc10, Golph3l, Foxa3, Gm5165, Psph, Cct6a, Sp1, Gtf2h4, Ltn1, Hnrnpc, Psmb3, Tef, Ckap2l, Rps21, Wdr25, Wars1,
Cetn3, Psma5, Hbp1, Tent2, Pierce2, Ccpg1, Chlsn, Stk40, Sfpq, Fem1a, Kmt5c, Tomt, Pwwp2a, Lamtor1, Slc25a28, Tomm40, Rragc, Katnb1, Ndufs2, Tcte3, Polr1has, Polr1h, Gatad2b, Arf2, Rpa2,
Pigm, Prpf8, Ap2a1, Srpra, Psma2, Mrpl32, Foxred1, Scrib, Msmo1, Gatad2a, Ccdc61, Tmem97, Naa60, Nudt2, Kif24, Zfpl1, Cdca5, Clptm1l, Tmem60, Phtf2, Rfx1, Qtrt2, Nicn1, Cd2bp2, Ccdc191,
Zfp317, Kdm4b, Dhx30, Cdk4, Zfp407, Ippk, Slc25a46, Ssr3, Ap2s1, Sel1l, Rbm27, Slc33a1, Trmt6, Mcm8, Med24, Cdca8, Airim, Zcchc8, Paf1, Med29, Tmem218, Ddost, Scamp4, Adat3, Stxbp5,
Tyk2, Rab11b, Kdm4d, Cwc15, Mrpl37, Cyb5rl, Vipas39, Snw1, Ahsa1, Rrs1, Atp5mc1, Xrcc4, Xpo1, Tmem167, Tedc1, Hdac7, Nup214, Cog3, Ska2, Prr11, Psmc2, Ganab, Mtpap, Rbsn, Supt7l,
Slc4a1ap, Slc25a25, Scrn3, Cirsr, Trappc11, Rwdd4a, Snrpd1, Nlk, Opa3, Cic, Snx16, Nudt5, Cdc123, Zfp143, Hnrnpr, Zfp574, Utp11, Traf2, Isoc2b, Banp, Ggps1, Arid4b, Fbh1, Ankrd16, Stam,
Adrm1, Gtpbp2, Ints9, Hmbox1, Cox7c, Nedd8, Gmpr2, Zfp513, Fbxo33, Smug1, Cc2d1a, Brme1, Rab4b, Gtse1, Commd9, Srfbp1, Nfe2l1, Eri3, Atxn7l3b, Cep128, Tprg1l, Gpr108, Kansl2, Ccp110, Stx4a,
Dync1i2, Mtdh, Yipf2, Timm29, Hmgcs1, Got1, Pip4p1, Elac2, Oaz1, Arhgap19, Sf3b5, Sars2, Mrps12, Pnkd, Aamp, Ermardl1, Slc39a9, Erh, Rpia, Rab40c, Chd1, Mrpl1, Faap24, Mff, Tsnaxip1,
Ranbp10, Desi2, Vrk1, Crebrf, Rangap1, Med6, Eif2s1, Atp6v1d, Zdhhc24, Actn3, Nme1, Bcl7b, Pdxp, Timm21, Fbxo15, Osbp, Tpx2, Ccdc167, Aplf, Nup205, Mgmt, Haus6, Alkbh3, Stoml2, Bod1,
Chchd2, Mcoln1, Gar1, Abcf2, Zfp654, Cggbp1, Ube2j2, Utp14a, Gm51425, Nup153, Trpm7, Gm6712, Psmb5, Naa20, Rps5, Tnrc6b, Nmt1, Nfxl1, Max, Cnot3, Urm1, Pxmp4, Spring1, Rnft2, Lrrc51,
Eaf2, Alad, Ankhd1, Eif5a2, Invs, Erp44, Unc50, Coa5, Rbm12b1, Anapc4, Sharpin, Maf1, Dhx8, Kat6b, Psmd7, Mtor, Xrn1, Exoc1, Slf2, Kif2c, Usp48, Gk, Otud5, Pnisr, Alkbh6,
Sfswap, Exoc2, Armc1, Serpini1, Pdcd10, Cdk5rap2, Lrrc45, Cenpx, Ttc13, Arv1, Phf12, Ubqln4, Rpf1, Lamtor2, Cradd, Dhx33, Cep41, Nudcd3, 1700008O03Rik, Cenpf, Tubb4b, Fbxo46, Elavl1, Zfp174, Ipo7,
N4bp2l2, Immt, Fam149b, Ecd, Wbp1l, Tyw2, Trp53rkb, Coa4, Ric8b, Ppm1k, Lrch4, Spc25, Tmbim6, Hikeshi, Ubxn1, Rbm39, Ghitm, Fryl, Nip7, Cog8, Rps19, Snrpb2, Rtraf, Ccz1, Rpl22,
Hemk2, Prkcsh, Odad3, Rexo4, Bcas3, L3mbtl2, Atl3, Ppp6c, Wdr75, Ing3, Fastkd1, Zfp933, Snx27, Pigu, Mcm5, Mettl13, Vezt, Fgd6, Ift70a1, Khdc4, Tnfaip1, Ift20, Dele1, Ybx1, Snrpe,
Rubcn, Traf7, Polr2a, Slx4ip, Mkks, Nrde2, Dffb, Cep104, Rdh14, Scnm1, Lysmd1, Wbp11, Tial1, BC049715, Sumf1, Rab29, Fanci, Espl1, Ctu1, Ebna1bp2, Clec16a, Cfap57, Ddx24, Acbd5, Htra2,
Asf1b, Phb2, Emg1, M6pr, Ccdc77, Elmo2, Xrra1, Spcs2, Rnf4, Mrpl11, Cops8, Mettl25, Ccdc59, Ppme1, C2cd3, Ap1g1, Hnrnpl, Fntb, Fam120b, Spink10, Fbxo38, Zranb3, R3hdm1, Mmut, Cenpq,
Kat7, Tarbp2, Ermard, Cdk5rap3, Ruvbl2, Gys1, Herc4, Cfap20, Ift27, Ctdp1, Nutf2, Ndufb7, Psmc3, Mfn2, Zscan2, Pofut2, Fdxr, Cnot1, Tasp1, Shq1, Tnks, Sptlc2, Clns1a, Anapc5, Pik3c3,
Prpf40a, Arl6ip6, Lcmt1, Ube2f, Skic3, Map3k3, Arsk, Nars1, Gpank1, Csnk2b, Ywhag, Zbtb7a, Tbc1d10b, Mylpf, Zfp384, Zcchc17, Snrnp40, Nprl2, Cyb561d2, Tssc4, Trim45, Rabac1, Csnk1g1, Ift70b, Ypel5,
Slc38a7, Hycc1, Exosc2, Hjurp, A730008H23Rik, Trp53bp1, Dnajb5, Scaf1, Dnajc11, Sec23ip, Aars1, Ermardl2, Rpusd1, Chtf18, Zfp142, Bcs1l, Rae1, Usf3, Rhbdd2, Pcx, Pold3, Wdr46, Pfdn6, Nr1d2, Med30,
Cit, Ptbp1, Bicd2, Leng1, Ints1, St3gal2, Mettl3, Rab21, Incenp, Top3a, Smcr8, Prmt5, Capn15, Zfp33b, Tcea1, Iqch, Aagab, Zfp768, Smpd3, Tmem258, Fen1, Ciao3, Stk11, Dffa, Hapstr1,
Tprn, Pank2, Ncdn, AU040320, Tma16, Timm10, Skic2, Nelfe, Actr6, Tomm40l, Ddx18, Ptma, C87436, Szt2, Med8, Fam161b, Coq6, Txn2, Ppm1b, Chd8, Recql, Golt1b, Rraga, Ndc1, Drg2,
Rdh10, Hdhd2, Prorp, Opa1, Gba1, Dnal4, Slc68a2, Cdr2, Yif1a, Zdhhc14, Rptor, Pf4, Srp19, Usp22, Eif4a1, Cbr4, Manf, Zdhhc6, Vti1a, Ssbp1, Rbl2, Farsa, Stx16, Gns, Mcm10,
Timm22, Taco1, Utp20, BC003965, Coa6, Bcl2l11, Zfp26, Ufsp2, Cfap96, Calr, Zc3h11a, Zbed6, Cox7a2, Cant1, Mtg1, Utp23, Rplp1, Trmt1l, Swt1, Nol11, Pank3, Psmc3ip, Pan2, Psmd4, Dad1
